Organism: Rattus norvegicus
Source: miEAA, GO Annotations indirect mature

microRNAs (1):
rno-miR-132-5p

microRNA set: tRNA methylation (GO:0030488)
